Organism: Homo sapiens
Source: Harmonizome dataset Pathway Commons Protein-Protein Interactions
Set type: interacting protein
Association: protein-protein associations from low-throughput or high-throughput protein-protein interaction data
Measurement: association by data aggregation

Genes (1507):
GEMIN4 SNF8 KIF5B TP53BP1 SNX2 EIF2D EFTUD2 TUBGCP2 GM2A HIVEP1 LTN1 WASHC5 MOB1B LAMP1 PRMT1 COPS6 ATF2 HUWE1 TTI1 PLIN3 STAT6 PNRC1 NUP50 PFKFB2 CCT3
EZR ELF2 HRAS THOC2 IDS SNCG KRT78 MCM2 SERPINB6 CANX CRK RPL15 HSPH1 VPS33B KIF1A USE1 PRPF19 TUBB SEPTIN7 MAPK7 CD40LG KRT15 AIMP1 GNL3 PPP2CB
MYO1B CKAP5 EIF2B3 CHP1 RAB11A MTREX SET NSMCE3 S100A8 RXRA PPP2R2A FZR1 YKT6 STX18 GTPBP1 KLC2 NCAPG EPHB2 SNTB2 PLEKHH1 MKNK1 MARK1 VPS52 ZFPL1 CUL4A
RET H2AX RAF1 LARP4B ECPAS FLG2 MAP2K7 RPLP0 LRP10 KTN1 SMC2 VPS11 TTC19 AAK1 JAK1 DNM1L RPS4X PLK4 LDHA DOCK6 NTPCR AP2A2 SNX6 TJP2 HNRNPA3
ABL1 WASF2 CSE1L MRE11 RUFY1 DGKK EPB41L5 FUBP1 TNK1 GNAS KRT6B PSMA2 BCL2 CAVIN1 TMED2 CDKN2A KRT14 RPL3 IRF3 TYK2 RAB1B ARCN1 ROR2 ARHGAP18 MAP3K6
CUL3 COPS4 RABL3 TGFBR1 BPNT1 CRKL CD9 SCYL1 VASP FUS GNA11 RPS6KA2 CDKN1A SNX7 KRT10 ATP6V0C SKP1 HAUS3 DYNLL2 RPL27 ERGIC1 BIN1 ELMO1 ANAPC7 SH3RF1
GOPC SEC23A MAP2K3 PRKAA1 PAX2 SHD ALB PRKCB WDFY3 EIF3E BCL2L1 GYS1 SH2D3A KRT6A SUPT16H HNRNPM EIF2B4 WDR11 PAK3 ANXA3 GANAB CTBP1 MAP3K7 PLCD3 PRKCZ
ELK3 RAB20 POLR1A CDK2 CAPRIN1 CHEK1 NR4A1 PCTP UBA1 MVB12A STK10 ASAH1 CDC25B EHF LYZ GAK GNB1 TSC1 PLEC HSPD1 SDC1 SNRPB2 BLOC1S4 ATG5 BRD3
DHX9 GFPT1 PPM1B PKN1 GSTP1 RAB11B ANXA2 MYCBP APLP2 HAUS1 RPL37A HNRNPF GPC3 EIF2B1 UBC CDK11A RIF1 RINT1 SEPTIN11 NAT10 TAB1 HNRNPC VPS39 TBC1D17 HSPA9
MYH11 RARA RAB10 TNFRSF10B GLYR1 DDR1 KRT16 PSMD2 RIPK2 AKT1 RPN1 RPS3 COG1 MCL1 USO1 NPM1 DYNLL1 SFT2D3 RHOC PIK3R1 HNRNPA2B1 RPL6 NADSYN1 ATG3 TFCP2
NR3C1 DCP1A EXOC5 RPS6KC1 PRKAG2 TRIM28 IL18 HDAC9 CASP3 MAPK8IP2 DDX21 SPI1 PSMD12 SNRNP200 TUBA1C SFN GNAI3 KITLG STX16 TRRAP ATP6V1C2 RAP1GDS1 TPM3 HMGB1 SNPH
CAMK2G PLEKHG3 ASPSCR1 EDN1 SH3GLB2 ILKAP ESYT1 SMC4 HOOK1 BAD ELF3 SDF4 MYOF PPP4R3A DST COPS7B HNRNPUL1 RAB5A JUNB CADPS2 ERBB4 OXSR1 VTI1A KRT9 ARL5A
DRG1 BMF RAC1 RANBP17 RAP2B RPS6 GDNF PDS5A HIP1 SYNE2 LAMB2 ACOX1 NCOA3 STAT5B ACSS2 RPS6KA5 SF3B4 MAPKAPK2 NSF SNX15 EIF3B SURF4 PDXK COPS8 CSNK1A1L
STAB2 AKT1S1 PPP1R9B IPO4 CALR SAR1A LGALS3BP PGAM5 EXOC8 ILF2 EEA1 XPO5 ABL2 AR ACOT11 VPS51 RAB13 PPP2R1A MYL12B CLTC RRBP1 DUSP4 VRK1 S100A9 HNRNPA1
NUCLEOLIN HSF4 COPE CDC42SE2 TBC1D10B BCAP29 RAB25 STXBP2 AP1S1 EPS8 TLN2 ATF7 ATP6V1G1 RHOA CAPZA2 PFKM KLC4 PPL DYNLRB1 KRT4 SMPD3 SNRPD2 AGR2 ANGPT4 VAPA
HRNR KIF11 EIF2B5 PKMYT1 ATP6V1H HEBP1 STXBP3 TRAF6 PKM COPS2 OSBPL8 NGF FOS PTP4A1 PRKDC COMMD3 HNRNPU NQO2 PTPN1 SCARB2 BMPR2 COG6 GIGYF2 STK38 MAP3K7CL
SEC61B CDC23 DNM2 CES2 COL8A1 HGF RPL24 GAPVD1 NEDD1 BDNF RAB35 IL2 RPS16 GSN CD40 CHMP5 SEC61G RPSA SEPTIN10 PTER USP8 NIBAN2 VRK2 PABPC4 STAT2
CPNE3 PCYOX1 CHD3 HNRNPH1 XPO4 CHLSN KRT5 TMED1 SRP72 TCP1 GNA14 ARFGEF1 BCAP31 CTNNB1 PRPF4 STAT3 EPRS1 PSMA7 TJP1 CBS AP2M1 FEV SGPL1 MAP1S SDC2
CKAP4 HSD17B4 SHC1 RPL8 IL18RAP STAU1 IL2RA ZWINT LARP1 PHLDA3 PRKCD CCDC88C TM9SF1 SRP9 RPL18A CCDC50 RALB STARD10 STX3 TBK1 SNRPE PIP4K2C SNX13 TANK IFNGR2
TPR RABEP1 MAPKBP1 MROH1 VAV2 PRKAB1 SERBP1 RPS14 ANXA6 WASHC4 ITGB4 RPS15A IFNGR1 RPS21 GTF2I PTK6 RPS6KA6 RAP1A ACTN1 PICK1 UBXN1 C11orf58 SIRT1 SYNCRIP RPL17
TLN1 RANBP2 GNAQ GSK3A MYL6B VPS35 AHNAK SYK PDPK1 SUB1 UBQLN1 RPN2 CDK3 RPS7 RPS9 HDAC6 PPP1CB HSP90AB1 DAB2 CCT2 GORASP2 PPARG CASP10 RBMX ACTG1
MET ARAP3 PKN2 MYO1E NONO SNCA AP1B1 DOK1 SH3BP1 DNAJC10 TRIM24 BLOC1S2 RPS2 RALA HNRNPDL ITPK1 TXLNA SNRPA1 AP1G1 SELENBP1 KRT73 TUBB3 VPS33A SLC30A9 RPLP2
ADAM10 ERGIC3 SCOC RPL23A FLNA COPB2 SCFD1 VPS37B NAGLU ZWILCH CLTCL1 RPS5 LAP3 RAB14 REPS1 MSH6 RASL11A SH3GL2 BAG6 GALC ARL8B ZNF219 YWHAG PLEKHA1 RAB18
GAPDH IGF2BP1 TAGLN2 FAS ATP5F1B FLNC ARAP1 DCTN2 PLA2G4A RHOF GOLPH3L NAPG PPP1CA STAT5A PAICS RPS24 RUVBL1 ATP6V1A AP3M1 ARF1 SRC FRK ACSF2 RHOG KRT2
SEC31A IARS1 IL27RA EEF1G CLASP2 MYO6 TRAPPC4 RACGAP1 STRN3 CHRNA7 KIT LSG1 LARS1 PSMB4 SNAP23 RHOT1 FIG4 ELK4 MARS1 EIF3F SMG1 UNC45A KLC1 IPO7 PSMC1
LCK RPL31 ETS1 PPM1A CBL JKAMP BLOC1S6 RPL12 RPS23 ARHGEF10L ATP6V1D HSPA5 JAK3 REL FBXO22 CDIPT MAPK9 TMED10 COPB1 ARHGDIB RPS11 TGFBRAP1 CCNT1 COPS5 KRT17
EGF RARS1 ATP5F1A COPS7A TEC BAZ1B CTNND1 BCAR1 POLR1C NFE2L2 KRT7 VPS28 DDX20 IGF1R GDI2 RAB23 CAPZB APP SF3A1 SRP14 FRMPD3 CHMP1A ANXA7 DLST ANXA1
DUSP7 WLS H1-1 HIP1R HACD3 GNAI1 COPG2 ALYREF FASN GUCY1A1 CDC25C MAPKAP1 TSG101 PSEN1 CDK4 RAC2 STX4 DIAPH1 EPB41L2 CNPY3 GNA15 GCN1 NIP7 PDIA4 VPS4B
GNAO1 SEL1L PHGDH STK33 PRKAA2 PSMD4 GAB1 AP1M2 KRT18 BNIP1 CPLX1 GRWD1 SRP68 MYH9 ADRM1 LMNA NEU1 EIF3H ACTB ELMO3 SACK1H SNX3 PTPN6 CUX1 SPDEF
CLN5 FZD2 TBKBP1 STAT1 FLI1 SNX17 COG5 NF1 RPL35A CAPG FTH1 RPL18 ARHGAP17 TNFSF11 DNAAF5 RPS6KB2 MAPKAPK3 RASA1 KRT80 PCNA RPS29 SNX14 ACOT8 ARAF MELK
PUF60 CTSA KIF2A LAMP2 MVP CALM1 ABI1 ZFYVE1 SPECC1L DUSP16 RPL19 GABPA RPS20 RPL4 GPA33 MAPK1 ATM EEF2 HNRNPL CDK1 ARF6 DSP MATR3 GBA1 PHLDA2
MKNK2 MAGED1 HNRNPK STOML2 NRBP1 MAPK10 SPTBN1 ELF4 IFNG RABL2A CENPV PYGB MAP2K1 CISD2 CHMP2A RPL22 NUAK1 MTOR TTN COG3 TPT1 HSPB1 MYL6 BABAM2 ETV3
DSC1 ABCD3 S1PR2 OLA1 RHOB AP3B1 PIN1 JUP MAPT NOP2 EPS8L3 WEE1 EEF1D CAMK1D PLEKHF2 KIF20B RPS6KA1 PAK2 LRCH4 HSP90AA1 DYNC1I2 SMPD2 JDP2 RANBP1 MARK3
STAM RAPGEF4 PRKACA ATP6V1E1 NFATC2 ARHGAP1 STARD5 YWHAQ AP3S1 CDKN1B STRAP WDR62 ERG MAP3K3 PITPNM1 HTT PRKCSH GRIPAP1 JUND IRAK1 TAP1 TP53BP2 KIF4A BCL2L11 SF3B2
JAK2 SNX12 AZI2 PSMD13 RAB5B PDCD6IP DLAT RSF1 SCAMP3 TTC39B TMPO GPN1 RHOT2 ARG1 DUSP1 HLA-C SORT1 SWAP70 TNFAIP8 ABR PRPS2 MAPK8IP3 LGMN VSNL1 ERLIN1
HNRNPAB VTA1 NCSTN SPR MAPRE1 MAP1B PTK2 RABAC1 PTPN9 IL18R1 ID2 MARK4 PRKD1 YBEY RRAS2 SQSTM1 SPC25 TPX2 SPAG9 SCAND1 GOLGB1 LIMA1 HOOK2 MOSPD2 PLEKHA2
PMF1 TEK ARL6IP1 UBA52 GAA ACVR2A PAK1 SDC3 CNN2 RPS19 PSMD3 GRTP1 RPL7 TELO2 CCT6A RAB3GAP2 PSMC2 PTK2B PDCD6 VCP KRT77 SNX1 SMC3 RPL7A COPZ1
PPP2CA ANXA11 UHRF1 ARHGAP35 AURKB SMARCA4 XPOT PSMD11 ARHGAP8 BRAF IPCEF1 RPL14 STX7 PFKL TOM1 CSNK1A1 ACTA2 KLB RPS18 MLEC SNRPD3 TP53I3 DDB1 PRAF2 DYNC1LI2
ATP6V0D1 SNX9 ERF EIF2B2 PXN GEMIN5 CYFIP1 NUMA1 STX5 HLA-B GOSR1 PLEKHA7 EIF3A WNT5A BID TKFC CEBPA BET1 RAB6A ERGIC2 ARFRP1 RIMS1 MAP3K5 IKBKE PPP1R7
SIGMAR1 CAMP FOXO4 STAT4 GDI1 SCP2 TAOK3 RPS10 DSTN STARD7 RAB9A ATR PHB1 ACTL6A DOCK5 DARS1 XPO7 SNAPIN EPHA7 CSNK2A1 PHB2 DUSP8 STK16 XRCC6 MAD2L1
GOLGA2 PSMD1 COASY BZW1 EXPH5 NEK9 RPL23 CCND1 WASHC2A CDC42BPG PDZD8 TWIST1 HTATSF1 PABPC1 ELK1 EGFR DHX15 STEAP3 RPL13A MAP3K1 RPL10A GOSR2 PIK3C2B CAD ACVR2B
YWHAE TBC1D15 APBB1 GBF1 ATG7 BLOC1S1 NKAPD1 UCHL3 IST1 EEF1A2 CAPZA1 SH3BP5 EPHA2 EXOSC10 AURKA ETV1 STX17 LEMD3 SNX8 SEPTIN9 HSPA1B RIPK1 NSUN2 MAP2K2 SIK2
FGD3 DDX5 ILK LGR5 IPO5 USP9X RPS3A VPS18 SGK3 NAPA GOLPH3 MAPK14 DSG1 YIF1A OSBPL10 PSMC4 SDC4 BZW2 PSMB1 SLC25A33 LAT LAMA1 SPTAN1 CHMP6 DOCK1
FLOT1 SYNJ2BP ANPEP TRAF2 VPS26A DSCAM TUBA1B EPPK1 PFKP VAC14 ACAP2 CFL1 VAMP3 FLNB MINPP1 NEDD4 PTBP1 FANCD2 FASLG KPNB1 PDS5B TNK2 PPP2R1B GNE CLPB
ACSL4 DIDO1 PITPNB PCBP1 LGALS4 ARHGEF2 DCTN3 ARL1 VPS29 RPS28 CAND1 TXLNG SIK3 TNFRSF1A SGTA BAIAP2 DGKQ SNX27 RPL5 ELF1 PRKAR2A RAB21 PSMC3 RANGAP1 RTN3
CAMKK2 CUL2 RPS13 CDKN2C CDC42 FERMT1 GFRA1 ELP1 CDK9 ATP2A2 CDK5 ATP6V1B2 AP2B1 MAPK3 PDHB SCFD2 ARL8A DDOST EXOC1 MON2 SMAD4 YES1 CASP8 RPL30 NFATC4
PIK3R4 CDC42BPA H4C6 GNAI2 NKIRAS2 UNC93B1 ZNF274 PSMC5 MAP7 RB1 HGS EIF4G1 PLEKHA5 LANCL1 FGD4 RAB43 GADD45GIP1 TFRC EXOC3 MAP3K11 IRF9 STX12 RIN1 ARL15 ZW10
NCK2 SF3B1 SNRNP40 TMED9 HSPA4 RAB19 AIMP2 SRPK1 BTK DYNC1H1 SPIB RAB8A WDFY1 EIF3I SEPTIN14 TBC1D9B KNTC1 NCK1 DOP1B RPLP1 ARHGEF26 ANKRD11 RPTOR PPIB NCKAP1
CCT7 COPA ANXA9 NEK6 VAMP8 STK4 ARHGDIA FLII RBBP7 PRPF6 TUBA4A HNRNPUL2 PRKAG1 FNBP1L EXOC4 SP1 VAPB TBC1D1 RPS6KA3 RSU1 MAPK13 PRKCA RAN RPS27 GRB2
ARL2 CAB39 IL2RG SMC1A UPF1 RAB5C SEC61A1 PITPNA ANP32A CAMK2D LMO7 ERBB2 PACSIN2 GOLIM4 ELF5 ATP6V1C1 CHMP1B DUSP3 ACTN4 RPS12 FNTB YWHAZ TRAF3 SERPINB12 RASSF1
EIF3D RBM15 ITGB3BP SF3B3 HSP90B1 CDC5L SPEG GOLGA7 GSK3B CDT1 CCT4 MYBBP1A ACVR1 MAP3K4 TNIK SMPD1 VPS36 COPS3 SERPINB3 PDIA3 OSBPL11 USH1C ILF3 ARFGEF2 GLMN
MAPK8IP1 DUSP10 LIN7C RPS8 TP73 PLEK2 FAM120A KRT13 DNAJC13 SNX5 FADD SFT2D2 RPS6KA4 URGCP MSN CACYBP NGFR MYH14 PLS1 ERBIN FYN KRT19 ANXA5 HCK IQGAP2
TBC1D4 GNAZ CPNE1 ACACA NAAA EIF3C YWHAB AGK MAP2K4 EEF2K UBE2O PIAS2 SACM1L GOLT1B SMAD2 MAP3K2 PRKCQ PIM1 PRDX1 HCFC1 PLA2G4B DTYMK ZNF326 CSNK1D HSF1
QARS RHEB DNMBP EHD1 AIDA PDCD4 VPS25 TFG WASH2P PRKAB2 COG4 RIC8A NFATC3 NRG1 AGRN YBX1 VPS16 HNRNPD BMP2K COPG1 ENO1 IGF2BP3 ARRB1 RAD18 LRBA
CASK RAB17 TP53 APOB BAZ1A KRT1 DUSP22 SSU72 GPRC5A EPOR EXOC6 NF2 EFHD2 GARS1 SNX4 CSK SEPTIN2 IQGAP1 CSNK2A2 DCD BCCIP MYO1C SERPINB1 JUN KHDRBS1
RMND1 IL2RB CAT RAB3GAP1 ITCH DYNC1LI1 TAOK1 ERBB3 RPS26 CCDC22 LAMTOR3 RAB7A EHD4 RCC2 VIPAS39 NRAS EDNRA KIFC1 KRT8 AP3D1 NFE2 MARK2 EIF4ENIF1 EPS8L2 VPS45
VPS4A LYN ST13P4 EIF3G SNAP29 EIF3L KARS1 AP2A1 CALCOCO2 UTRN HDAC1 RPL10 RPS6KB1 ANKFY1 SMAD3 STAG1 EXOC2 CDC42BPB PSMC6 MYO1F SCAMP2 HSPA8 ANXA4 EPHB4 IRS1
RAD50 STAMBPL1 WWOX RAB33B PPT1 CLCN7 NAP1L1 SH3GLB1 RPL27A MYC FAM193B WASL OSBP FER FANCI PSAP SEC22B SERPINB4 PRPF8 STK39 PSMA6 TRAPPC3 PPIA RABL6 MDN1
ECSIT SCAMP4 TALDO1 ROCK1 RBX1 ALDH3A2 SHB CLTA PSMA4 NUDC EWSR1 TUBB4B ATN1 APPL2 LASP1 ELAVL1 ANGPT1 SEPTIN8 RAB1A HNRNPR G6PD ULK3 RRAS IQGAP3 PPP5C
CHD4 MYO7B ARHGEF1 DTNBP1 RACK1 XRN2 EXOC7 TRAPPC5 XPO1 HAX1 EPO MX1 RPL11 RPL13 PIGK CIB1 SFPQ OSBPL3 ARF4 MAP2K6 TAP2 SCAMP1 ERLIN2 STK3 INSR
TGM3 VAMP7 BLOC1S5 TNPO1 RAB2A RPS25 RUVBL2

Gene list: MAPK8
mitogen-activated protein kinase 8. The protein encoded by this gene is a member of the MAP kinase family. MAP kinases act as an integration point for multiple biochemical signals, and are involved in a wide variety of cellular processes such as proliferation, differentiation, transcription regulation and development. This kinase is activated by various cell stimuli, and targets specific transcription factors, and thus mediates immediate-early gene expression in response to cell stimuli. The activation of this kinase by tumor-necrosis factor alpha (TNF-alpha) is found to be required for TNF-alpha induced apoptosis. This kinase is also involved in UV radiation induced apoptosis, which is thought to be related to cytochrom c-mediated cell death pathway. Studies of the mouse counterpart of this gene suggested that this kinase play a key role in T cell proliferation, apoptosis and differentiation. Five alternatively spliced transcript variants encoding distinct isoforms have been reported. [provided by RefSeq, Jun 2013] (NCBI Entrez Gene Database, 5599)
Link: http://www.ncbi.nlm.nih.gov/gene/5599
